Organism: Caenorhabditis elegans
Source: WormBase phenotype annotations

Genes whose perturbation gives this phenotype (8):
- sem-4 (Spalt-like protein sem-4): (allele) WBPaper00003719
- egl-5 (Homeobox protein egl-5): (allele) WBPaper00003719
- peb-1 (FLYWCH-type zinc finger-containing protein peb-1): (RNAi) WBPaper00024643
- lin-48 (Transcription factor ovo-like homolog lin-48): (allele) WBPaper00003719
- mab-9 (T-box protein 12): (allele) WBPaper00003719
- egl-38 (Paired box protein 5 homolog): (allele) WBPaper00003719; (allele) WBPaper00025221
- lin-59 (putative histone-lysine N-methyltransferase lin-59): (allele) WBPaper00003719
- lin-49 (Protein lin-49): (allele) WBPaper00003719

Phenotype: hindgut morphology variant
Animals exhibit variations in the form, structure or composition of the more posterior portion of the intestine, just anterior to the sphincter valve, which is subject to squeezing by the somatal-intestinal muscles compared to control animals (Wormatlas).
Identifier: WBPhenotype:0001298
Parent terms: is a intestinal morphology variant
Child terms with annotated genes: hindgut damaged (1)
